hydrolase activity
Saccharomyces cerevisiae S288C, Gene Ontology annotations

Catalysis of the hydrolysis of various bonds, e.g. C-O, C-N, C-C, phosphoric anhydride bonds, etc.

Identifier: GO:0016787
Parent terms: is a catalytic activity
Child terms with annotated genes: peptidase activity (142); hydrolase activity, acting on ester bonds (329); hydrolase activity, acting on glycosyl bonds (61); hydrolase activity, acting on ether bonds (2); hydrolase activity, acting on carbon-nitrogen (but not peptide) bonds (64); hydrolase activity, acting on acid anhydrides (360); hydrolase activity, acting on carbon-carbon bonds (2); serine hydrolase activity (21); protein-phosphatidylethanolamide deconjugating activity (1); steryl deacetylase activity (1); hydrolase activity, acting on carbon-sulfur bonds (1); palmitoyl hydrolase activity (3)
Aspect: molecular function
Further genes annotated only to more specific terms: 850
Evidence codes: IBA biological aspect of ancestor; IDA direct assay; IEA electronic annotation

Genes annotated directly (2):
- HNT2 (bis(5'-adenosyl)-triphosphatase): enables, IDA PMID:12028594
- DCP2 (decapping enzyme complex catalytic subunit): enables, IDA PMID:12486012; IEA

Genes annotated directly: enables, IEA (59):
AIM2 BNA7 CDC1 CDC48 CDD1 CET1 CMP2 CNA1 CPS1 CTL1 DAL1 DBR1 DCD1 DCR2 DCS1 DCS2 DUG1 DUG2 FCY1 GDA1 GLC7 GUD1 HMI1 IRC3 LOG1
MPH1 MRE11 NPP1 NPP2 NPY1 NUC1 OCA1 OCA2 OXP1 PBY1 PPG1 PPH21 PPH22 PPH3 PPN1 PPN2 PPQ1 PPT1 PPZ1 PPZ2 SIA1 SIT4 SMN1 SRS2 SSL2
TAD2 TED1 TML25 URA4 YDL086W YJL213W YND1 YOL153C YSA1

Genes annotated directly: enables, IBA (4):
- FSH1 (putative serine hydrolase)
- FSH2 (putative serine hydrolase)
- FSH3 (putative serine hydrolase)
- YHR140W (uncharacterized protein)
